# IGSF9B

Organism: Homo sapiens
Source: miEAA, miRTarBase mature

microRNAs (30):
hsa-miR-10a-5p, hsa-miR-1227-3p, hsa-miR-129-5p, hsa-miR-1295b-3p, hsa-miR-1305, hsa-miR-130b-5p, hsa-miR-3199, hsa-miR-3613-3p, hsa-miR-365a-5p, hsa-miR-365b-5p, hsa-miR-4487, hsa-miR-455-5p, hsa-miR-4668-3p, hsa-miR-4690-3p, hsa-miR-4715-3p, hsa-miR-4753-3p, hsa-miR-4768-5p, hsa-miR-500b-3p, hsa-miR-548c-3p, hsa-miR-5685, hsa-miR-607, hsa-miR-625-3p, hsa-miR-627-3p, hsa-miR-6809-3p, hsa-miR-6817-3p,
hsa-miR-6833-3p, hsa-miR-6872-3p, hsa-miR-6873-3p, hsa-miR-7110-3p, hsa-miR-8052
